GO term: epsilon DNA polymerase complex
Species: Homo sapiens
Database: Gene Ontology annotations
Description: A heterotetrameric DNA polymerase complex that catalyzes processive DNA synthesis in the absence of PCNA, but is further stimulated in the presence of PCNA. The complex contains a large catalytic subunit and three small subunits, and is best characterized in Saccharomyces, in which the subunits are named Pol2p, Dpb2p, Dpb3p, and Dpb4p. Some evidence suggests that DNA polymerase epsilon is the leading strand polymerase; it is also involved in nucleotide-excision repair and mismatch repair.
Identifier: GO:0008622
Synonyms: DNA polymerase epsilon complex
Parent terms: is a DNA polymerase complex; is a nuclear protein-containing complex; part of nuclear chromosome
Aspect: cellular component
Evidence codes: IBA biological aspect of ancestor; IDA direct assay; IEA electronic annotation; IPI physical interaction; NAS non-traceable author statement

Genes annotated directly (5):
- CHRAC1 (chromatin accessibility complex subunit 1): part of, NAS PMID:10880450
- POLE (DNA polymerase epsilon, catalytic subunit): part of, IDA PMID:10801849; IPI PMID:10801849; IDA PMID:22465957; IEA; 1 more
- POLE2 (DNA polymerase epsilon 2, accessory subunit): part of, IDA PMID:10801849; IPI PMID:10801849; IDA PMID:22465957; IEA; 1 more
- POLE3 (DNA polymerase epsilon 3, accessory subunit): part of, IDA PMID:10801849; IPI PMID:10801849; IBA
- POLE4 (DNA polymerase epsilon 4, accessory subunit): part of, IDA PMID:10801849; IPI PMID:10801849; IBA
